fatty acid elongation, polyunsaturated fatty acid
Sus scrofa, Gene Ontology annotations

Elongation of a fatty acid chain into which two or more C-C double bonds have been introduced.

Identifier: GO:0034626
Parent terms: is a fatty acid elongation, unsaturated fatty acid
Aspect: biological process
Evidence codes: IBA biological aspect of ancestor; IEA electronic annotation

Genes annotated directly (7):
- ELOVL1 (ELOVL fatty acid elongase 1): involved in, IBA
- ELOVL2 (ELOVL fatty acid elongase 2): involved in, IBA; IEA
- ELOVL3 (ELOVL fatty acid elongase 3): involved in, IEA
- ELOVL4 (ELOVL fatty acid elongase 4): involved in, IBA; IEA
- ELOVL5 (ELOVL fatty acid elongase 5): involved in, IBA; IEA
- ELOVL6 (ELOVL fatty acid elongase 6): involved in, IBA
- ELOVL7 (ELOVL fatty acid elongase 7): involved in, IEA
